# MBD1 (methyl-CpG binding domain protein 1)

Organism: Homo sapiens
Source: ChEA3, Enrichr query co-occurrence library
Content: the 300 genes that most often appear with the factor in gene lists submitted for enrichment analysis

Co-occurring genes (298):
NCOA3, PXDN, HOOK2, BHLHE40, CDKN1A, LRIG1, EGR1, TRAF3, PRNP, PKN1, AURKB, CTDSP2, SRCAP, PDPK1, DNPEP, JUN, PITRM1, VEGFA, DDR2, GNAS, NCOR2, ITM2C, POLR1G, DUSP12, KLF6,
CELSR1, GADD45B, COLEC11, CD44, HHAT, FKBP5, MRTFA, TINAGL1, FLNB, PLPPR3, STAT3, LPIN1, PRKCSH, THBS1, FN1, AHNAK, EGFR, FANCA, MYC, TSC22D3, HOOK1, FOXO3, BRD2, CEBPB, MAP4K4,
LMNA, CREBBP, DDIT4, MYH9, SGK1, PGAP3, NFIL3, CPNE1, MRPS7, SERPINB8, IVNS1ABP, IRS2, BTG2, PFKFB3, ERRFI1, GADD45A, MEF2D, FLNA, ZMYND8, EPRS1, BAIAP2, ANKRD11, SLC3A2, DHX8, POLR1B,
DDIT3, ATF3, DLEC1, GDF15, KMT2C, TPM1, NDRG1, FOSL2, BCL2L1, SMARCA2, TXNIP, SQSTM1, FASN, MLF2, PDLIM7, CCND1, RREB1, NEURL1, DST, MPRIP, TCF7L2, MELTF, FGFR1, CTNNB1, MKNK2,
ACTN1, PIGU, MCL1, SMARCA4, VIM, PKM, DPYSL2, RTN4, CXXC1, SYNE1, KHSRP, ADD3, GSN, HMOX1, PIK3R1, JUNB, PLEC, CHD7, CFLAR, MCM2, NUMA1, ACTB, SPAG9, EP300, HSPA5,
MKI67, APP, DDOST, HSPA8, CHD3, FEM1C, HERPUD1, ANXA2, NCOR1, ID2, TSC22D1, DIDO1, FOS, MAFF, KLF9, GTF2I, WNK1, BCLAF1, PRDM2, HNRNPA2B1, NEDD4L, MINK1, PDCD4, TRIP12, GNPDA1,
EFNA2, ARHGEF7, ZFP36L1, KMT2A, TNS1, NFE2L1, GTPBP4, CHD6, ZFP36, DDX5, BRIP1, NAPSA, ZBTB16, SMARCC2, HMGA1, CHEK2, CHD2, ZMIZ1, NIPBL, SRRM2, CREM, ITPR1, PCDHB16, SREBF1, HECA,
KLF13, FADS1, PICALM, PGF, ACIN1, PTP4A3, MTCH1, STAT1, RERE, KLF4, HP1BP3, NRP1, SLC2A1, BCL2, BCL2L11, KMT2B, DUSP6, ARID1A, EIF4G1, EHD1, HNRNPC, SLC38A2, LONP1, KDM6B, EZH2,
TMPO, CCN2, GLUL, SDC4, ARHGEF2, NOL6, AFF4, SMIM29, NOCT, NAV2, MEF2C, SUN2, RELA, HSP90AA1, MYCBP2, ETS2, CIRBP, NOTCH1, KIF1B, MRPS12, ILF3, PDE4DIP, ACTG1, RRM2, LGALS1,
CTSB, MECP2, IFRD1, JUND, NFKB1, PTPRF, SFPQ, ALDOA, ETS1, CSNK1E, PLIN2, DMTF1, NOP2, AKAP13, BIN1, SLC20A1, PLK3, CIC, BPTF, UBTF, ENC1, RB1, POGZ, JMJD1C, POLR2A,
EIF1, ANGPTL4, LCOR, LRRFIP1, TACC2, DDX17, BCL6, SRRM1, RNF4, RHOB, TNK2, RBM39, AKT1, CHD4, ARID5B, EPAS1, SERPINE1, EP400, GABARAPL1, DNAJB1, ATP2B4, TCF12, SLC39A14, ZYX, PPP1R15A,
MBNL1, HNRNPH1, GADD45G, BAZ2A, ABCA1, SPEN, CXCL10, HSPH1, IRF7, STAT2, PABPC1, RUNX1, TOP1, CCND2, HYOU1, ATRX, AKAP12, GRN, LIMA1, MYO9B, CADM1, MDC1, POLR2D
